# ectodermal dysplasia 12

Organism: Rattus norvegicus
Source: Rat Genome Database disease ontology annotations
Evidence codes: ISO sequence orthology

A hypohidrotic ectodermal dysplasia that has material basis in heterozygous mutation in the KDF1 gene on chromosome 1p36.11.

Genes annotated directly (1):
- Kdf1 (keratinocyte differentiation factor 1): ISO from OMIM; ISO from ClinVar PMID:25741868

Identifier: DOID:0111652
Synonyms: ECTD12; ectodermal dysplasia 12, hypohidrotic/hair/tooth/nail type; KDF1-RELATED CONDITION
Parent terms: is a autosomal dominant disease; is a hypohidrotic ectodermal dysplasia
